Phenotype: tooth pulp
Species: Danio rerio
Database: ZFIN single-gene phenotypes, by affected structure or process
Description: Material in the center of the dentine of the mature tooth.  In secondary teeth the pulp contains blood vessels and odontoblast.
Identifier: ZFA:0005141
Parent terms: is a anatomical entity; is a multi-tissue structure; part of ceratobranchial 5 tooth
Child terms with annotated genes: odontoblast (2)
Aspect: zebrafish anatomy

Genes whose perturbation gives this phenotype (1):
- sp7 (Sp7 transcription factor): (increased mass density) sp7<hu2790/hu2790>; zf259Tg ZDB-PUB-180208-3; (disorganized) sp7<hu2790/hu2790>; zf259Tg ZDB-PUB-180208-3

Further genes annotated to more specific terms (1):
clcn7
